Organism: Homo sapiens
Source: Harmonizome
Protein domains predicted for gene products based on sequence similarity to known domain signatures

## DNA topoisomerase, type IA, domain 2
Genes: TOP3A, TOP3B

## ASPIC/UnbV
Genes: CRTAC1

## Aprataxin
Genes: APTX

## NLE
Genes: NLE1, WDR12

## Donson
downstream neighbor of SON. This gene lies downstream of the SON gene and spans 10 kb on chromosome 21. The function of this gene is unknown. [provided by RefSeq, Jul 2008] (NCBI Entrez Gene Database, 29980)
Genes: DONSON

## Sarcolipin
Genes: SLN

## Eukaryotic porin/Tom40
Genes: TOMM40, TOMM40L, VDAC1, VDAC2, VDAC3

## 4-aminobutyrate aminotransferase, eukaryotic
Genes: ABAT

## Protein LDOC1
Genes: LDOC1

## Exonuclease V
Genes: EXO5

## Endophilin-B1
Genes: SH3GLB1

## Endophilin-A
Genes: SH3GL1, SH3GL2, SH3GL3

## mRNA (2-O-methyladenosine-N(6)-)-methyltransferase
Genes: METTL3

## PINIT domain
Genes: PIAS1, PIAS2, PIAS3, PIAS4

## Protein FAM193B
Genes: FAM193B

## Sulfiredoxin
Genes: SRXN1

## FAM36A
Genes: COX20

## RIO domain
Genes: RIOK1, RIOK2, RIOK3

## Syntaphilin/Syntabulin
Genes: SNPH, SYBU

## N-acetylglucosamine-6-sulfatase, eukaryotic
Genes: GNS

## ParB/Sulfiredoxin
Genes: SRXN1

## BNIP3
BCL2/adenovirus E1B 19kDa interacting protein 3. This gene is encodes a mitochondrial protein that contains a BH3 domain and acts as a pro-apoptotic factor. The encoded protein interacts with anti-apoptotic proteins, including the E1B 19 kDa protein and Bcl2. This gene is silenced in tumors by DNA methylation. [provided by RefSeq, Dec 2014] (NCBI Entrez Gene Database, 664)
Genes: BNIP3, BNIP3L

## Torsin 1/2
Genes: TOR1A, TOR1B, TOR2A

## Heparan sulphate-N-deacetylase
Genes: NDST1, NDST2, NDST3, NDST4

## L-fucokinase
Genes: FPGT, FCSK

## Vasohibin-1
Genes: VASH1

## Ubiquilin
Genes: UBL7, UBQLN1, UBQLN2, UBQLN3, UBQLN4, UBQLNL

## Enkurin domain
Genes: ENKD1, ENKUR

## Arylacetamide deacetylase
Genes: AADAC, AADACL2, AADACL4, NCEH1

## Triosephosphate isomerase, bacterial/eukaryotic
Genes: TPI1


Collection: InterPro Predicted Protein Domain Annotations
